Organism: Rattus norvegicus
Source: Gene Ontology annotations
Aspect: biological process
Evidence codes: IEA electronic annotation; ISO sequence orthology; ISS sequence or structural similarity

Genes annotated directly (7):
- Pex5 (peroxisomal biogenesis factor 5): involved in, ISS; ISO
- Pex10 (peroxisomal biogenesis factor 10): involved in, IEA; ISO
- Pex12 (peroxisomal biogenesis factor 12): involved in, ISO
- Usp9x (ubiquitin specific peptidase 9, X-linked): involved in, IEA; ISO
- Pex6 (peroxisomal biogenesis factor 6): involved in, ISS; IEA; ISO
- Pex2 (peroxisomal biogenesis factor 2): involved in, ISS; IEA; ISO
- Pex1 (peroxisomal biogenesis factor 1): involved in, IEA; ISO

GO term: protein import into peroxisome matrix, receptor recycling
The process in which peroxisome targeting sequence receptors dissociates from cargo proteins and are returned to the cytosol.
Identifier: GO:0016562
Synonyms: peroxisome matrix protein import, receptor recycling; protein transport into peroxisome matrix, receptor recycling; receptor recycling during peroxisome matrix protein import; receptor recycling during protein import into peroxisome matrix; receptor recycling during protein transport into peroxisome matrix
Parent terms: is a receptor recycling; part of protein import into peroxisome matrix
